TRMT1L (Homo sapiens): relations recorded in MSigDB transcription factor motif sets

TRMT1L has its expression controlled by HNF1A; LEF1; MAZ; POU1F1; RUNX1; RUNX2; SPI1; TCF4.